# NONMMUG017489

Organism: Mus musculus
Source: miEAA, NPInter precursor

microRNAs (2):
- mmu-mir-125b-1
- mmu-mir-125a
